Organism: Mus musculus
Source: miEAA, miRTarBase mature

microRNAs (2):
mmu-miR-369-3p, mmu-miR-374c-5p

microRNA set: Spam1
